# alanine and aspartate metabolism

Organism: Homo sapiens
Source: Harmonizome dataset KEGG Pathways
Set type: pathway
Association: protein-pathway associations from curated pathways
Measurement: association by literature curation

Genes (33):
AARS1, AARS2, ABAT, ACY3, ADSL, ADSS1, ADSS2, AGXT, AGXT2, ASL, ASNS, ASPA, ASRGL1, ASS1, CAD, CRAT, DARS1, DARS2, DDO, DLAT, DLD, GAD1, GAD2, GOT1, GOT2,
GPT, GPT2, NARS1, NARS2, PC, PDHA1, PDHA2, PDHB
